Organism: Homo sapiens
Source: Enrichr library PFOCR Pathways 2023
Set type: genes read from a pathway figure of a published paper
Resource: https://pfocr.wikipathways.org/

Genes (9):
- EHMT2 (euchromatic histone lysine methyltransferase 2)
- RECK (reversion inducing cysteine rich protein with kazal motifs)
- LDHA (lactate dehydrogenase A)
- HSF1 (heat shock transcription factor 1)
- HIF1A (hypoxia inducible factor 1 subunit alpha)
- FBP1 (fructose-bisphosphatase 1)
- HK2 (hexokinase 2)
- HSF2 (heat shock transcription factor 2)
- HSF4 (heat shock transcription factor 4)

Set: PMC7290425 F3
Study: PMC7290425
